# negative regulation of antibody-dependent cellular cytotoxicity

Organism: Homo sapiens
Source: Gene Ontology annotations
Aspect: biological process
Evidence codes: TAS traceable author statement

Any process that stops, prevents, or reduces the rate of antibody-dependent cellular cytotoxicity.

Genes annotated directly (1):
- FCGR2B (Fc gamma receptor IIb): involved in, TAS PMID:26683154

Identifier: GO:0001814
Synonyms: down regulation of antibody-dependent cellular cytotoxicity; down-regulation of antibody-dependent cellular cytotoxicity; downregulation of antibody-dependent cellular cytotoxicity; negative regulation of antibody dependent cell death; negative regulation of antibody dependent cell killing; negative regulation of antibody-dependent cell death
Parent terms: is a negative regulation of type IIa hypersensitivity; is a regulation of antibody-dependent cellular cytotoxicity; is a negative regulation of leukocyte mediated cytotoxicity
Regulates: negatively regulates antibody-dependent cellular cytotoxicity
